Organism: Mus musculus
Source: miEAA, miRPathDB GO Molecular function mature

microRNAs (5):
mmu-miR-151-5p, mmu-miR-1948-3p, mmu-miR-1a-3p, mmu-miR-151-3p, mmu-miR-206-3p

microRNA set: kinase activity
